# eukaryotic translation initiation factor 2alpha kinase activity

Organism: Caenorhabditis elegans
Source: Gene Ontology annotations
Aspect: molecular function
Evidence codes: IBA biological aspect of ancestor; IDA direct assay; IGI genetic interaction

Catalysis of the reaction: ATP + [eukaryotic translation initiation factor 2 alpha subunit] = ADP + [eukaryotic translation initiation factor 2 alpha subunit] phosphate.

Genes annotated directly (4):
- pek-1 (Eukaryotic translation initiation factor 2-alpha kinase pek-1): enables, IDA (has input UniProtKB:P20459) PMID:10677345; IGI with xbp-1 (has input eif-2A) PMID:22125500; IBA
- Y38E10A.8 (Protein kinase domain-containing protein): enables, IBA
- zyg-1 (putative serine/threonine-protein kinase zyg-1): enables, IBA
- gcn-2 (Eukaryotic translation initiation factor 2-alpha kinase gcn-2): enables, IBA

Identifier: GO:0004694
Parent terms: is a protein serine/threonine kinase activity
